Organism: Xenopus laevis
Source: Gene Ontology annotations
Aspect: biological process
Evidence codes: IEA electronic annotation

Genes annotated directly (2):
- sec16a.S (SEC16 homolog A, endoplasmic reticulum export factor S homeolog): acts upstream of or within, IEA
- sec16a.L (SEC16 homolog A, endoplasmic reticulum export factor L homeolog): acts upstream of or within, IEA

Further genes annotated to more specific terms (80):
agrn.S, ank3.L, arl5a.S, arl5b.L, arl5b.S, arl5c.L, arl5c.S, bag6.L, bag6.S, blzf1.L, blzf1.S, ccdc47.S, cd81.L, cox18.L, dennd1a.S, duoxa1.L, efr3a.L, eipr1.L, emc1.L, emc10.L, emc2.L, emc2.S, emc4.L, emc6.S, exoc4.L,
fgf13.L, get1.L, get1.S, get3.L, get3.S, get4.L, get4.S, gphn.L, gphn.S, itgb1bp1.S, lamtor1.S, mmgt1.L, mmgt1.S, nomo3.L, pex26.L, rab14.S, rilpl1.L, rilpl2.L, sec63.L, sec63.S, sptbn1.L, srp14.L, srp14.S, srp19.L, srp19.S,
srp54.L, srp54.S, srp68.L, srp68.S, srp72.S, srp9.L, srp9.S, srpra.L, ssr3.L, ssr3.S, tesc.L, tmem147.S, tmem150a.L, tram1.L, tram1.S, tram2.L, tram2.S, tspan33.L, tspan33.S, ubl4a.S, vps35.L, vps35.S, vps35l.S, vps50.L, vps51.L,
vps51.S, wdr19.L, wdr83os.L, zdhhc15.L, zfyve27.L

GO term: localization within membrane
Any process in which a substance or cellular entity, such as a protein complex or organelle, is transported to, and/or maintained in, a specific location within a membrane.
Identifier: GO:0051668
Synonyms: establishment and maintenance of localization in membrane; establishment and maintenance of position in membrane; localisation within membrane; localization to membrane
Parent terms: is a cellular localization
Child terms with annotated genes: protein localization to membrane (31); establishment of protein localization to membrane (50); vesicle-mediated transport to the plasma membrane (11)
